Organism: Mus musculus
Source: Alliance of Genome Resources disease annotations
Evidence codes: IEA electronic annotation

Associated genes (1):
- Tgfbr1 (transforming growth factor, beta receptor I): implicated via orthology, IEA based on TGFBR1 (Hsa)

Disease: Loeys-Dietz syndrome 1
A Loeys-Dietz syndrome that has material basis in heterozygous mutation in the TGFBR1 gene on chromosome 9q22.
Identifier: DOID:0070235
Synonyms: AAT5; familial thoracic aortic aneurysm 5; familial throacic aortic aneurysm 5; Furlong syndrome; LDS1; Loeys-Dietz syndrome, type 2A
Parent terms: is a Loeys-Dietz syndrome; is a thoracic aortic aneurysm
